Organism: Homo sapiens
Source: UniBind robust binding sites (part 7 of 8)
Method: ChIP-seq peaks with a well-placed motif match, within 1000 bases of a transcription start site; from most of the collection's experiments

Genes with a site, most supported first, continued:
FA2H, AC099508.1, ZFP1, CTRB2, ENSG00000280152, AC009054.1, AC009054.2, TMEM170A, ENSG00000261717, CNTNAP4, VN2R10P, AC009139.1, LOC112268165, ENSG00000280190, AC027279.1, AC092718.9, BCO1, ENSG00000279681, ENSG00000261235, RN7SKP190, ENSG00000288554, OSGIN1, MEAK7, RN7SL381P, MIR1910,
CLMB, IRF8, ENSG00000268804, AC092723.5, AC135012.1, ZCCHC14, ZCCHC14-DT, JPH3, LOC124903750, LOC100129215, MIR5189, ZFPM1-AS1, AC138028.4, LINC00304, SLC22A31, ANKRD11-AS2, RNU6-430P, DPEP1, SPIRE2, DEF8, DBNDD1, RPH3AL, ENSG00000262294, ENSG00000263300, ENSG00000263017,
PITPNA, ENSG00000262445, AC099684.3, ENSG00000262810, ENSG00000279040, ENSG00000279340, LOC101927839, ENSG00000262953, ENSG00000272911, RAP1GAP2, OR1E2, ENSG00000263312, SPNS3, AC118754.2, ARRB2, TM4SF5, PLD2, ENSG00000230201, KIF1C, INCA1, ENSG00000227495, RABEP1, LOC339166, ENSG00000285471, SLC13A5,
XAF1, ENSG00000215067, RNASEK, TMEM95, TNFSF13, AC016876.3, FXR2, RNF227, AC129492.2, ENSG00000263620, TMEM107, ENSG00000266824, ENSG00000271002, ARHGEF15, MFSD6L, PIK3R6, PIK3R5, PIK3R5-DT, AC087501.3, TMEM220, TMEM220-AS1, ENSG00000285220, AC015908.2, ENSG00000289964, DNAH9,
AC084167.1, HS3ST3A1, AC005703.2, ENSG00000179277, TTC19, ZSWIM7, AC002553.1, CENPV, TRPV2, ENSG00000239203, ZNF287, ZNF624, AC098850.2, RNASEH1P2, LINC02090, ENSG00000225442, ENSG00000278864, NT5M, ENSG00000274836, DRC3, TOM1L2, ENSG00000280198, ENSG00000154874, ENSG00000291090, PRPSAP2,
ENSG00000289213, EPN2-AS1, MFAP4, SLC47A1, ENSG00000290544, LINC01563, ENSG00000289453, AC233702.7, ENSG00000264431, LOC124903956, KSR1, LGALS9, NOS2, LYRM9, ENSG00000266202, LOC124900393, ENSG00000266190, RPS29P22, PYY2, SLC46A1, RPS12P28, PROCA1, RAB34, AC010761.4, AC010761.5,
MIR451B, MIR451A, AC024267.3, PIPOX, ENSG00000263709, AC068025.1, ABHD15, AC104564.3, CORO6, AC104564.2, RNU6-920P, AC023389.1, RPL9P30, LOC124904117, NSRP1, AC104984.2, hsa-mir-423, MIR423, MIR3184, AC104984.3, CPD, AC011840.3, ENSG00000279431, AC005562.1, ENSG00000248121,
ENSG00000290395, AC127024.2, ADAP2, ENSG00000264148, ENSG00000266865, LOC107984974, EVI2A, MIR4724, ENSG00000266448, COPRS, SUZ12, ENSG00000263369, ENSG00000290975, ENSG00000265293, ENSG00000266282, AC079336.1, AC079336.4, ENSG00000279781, H2BN1, SPACA3, ASIC2, AC004147.1, LOC105371735, ENSG00000265356, AC005549.1,
TMEM132E, ENSG00000264174, LIG3, Vault, ENSG00000266981, AC060766.4, ENSG00000267102, ENSG00000267745, TOMM20P2, AC015911.2, RASL10B, GAS2L2, CCL16, LHX1-DT, DUSP14, ENSG00000289110, YWHAEP7, ARHGAP23, LOC101929494, EPOP, MIR4726, LOC105371762, LRRC37A11P, ENSG00000266013, RDM1P5,
PLXDC1, ARL5C, ENSG00000266101, CACNB1, FBXL20, AC005288.1, PNMT, GSDMB, MIR6884, MED24, NR1D1, MSL1, RAPGEFL1, RARA-AS1, IGFBP4, KRT27, AC004231.3, KRTAP2-5P, AC019349.1, KRT13, KRT19, RNA5SP442, HAP1, NT5C3B, CNP,
AC099811.1, MIR548AT, TUBG2, AC100793.2, CNTNAP1, CCR10, AC100793.4, WNK4, AOC3, AOC4P, IFI35, ENSG00000279602, MEOX1, WHSC1L2P, DUSP3, CFAP97D1, MPP2, PPY, LSM12, AC003102.1, SLC25A39, LOC124904009, FAM171A2, MEIOC, CCDC43,
ENSG00000279879, C1QL1, ENSG00000289024, AC015936.2, ACBD4, SPATA32, ENSG00000267446, PLEKHM1, CRHR1, ENSG00000291209, RNU7-186P, TBKBP1, SP6, AC018521.7, ENSG00000263798, AC018521.2, ENSG00000289599, COPZ2, MIR152, SKAP1-AS2, SKAP1, ENSG00000239552, HOXB4, MIR10A, AC103702.1,
HOXB6, HOXB8, PRAC1, PRAC2, ENSG00000273750, ENSG00000277542, MIR3185, HOXB13, TTLL6, LOC124904116, RNU6-826P, PHOSPHO1, AC091180.3, ENSG00000204584, AC027801.1, DLX3, ENSG00000249406, XYLT2, EPN3, LOC101927253, AC091062.1, AC005920.4, AC006141.1, HLF, NOG,
AC004584.1, SCPEP1, AC004584.3, MSI2, RNU7-134P, AC015845.2, AC015813.4, AC015813.1, ENSG00000285930, DYNLL2, DYNLL2-DT, ENSG00000286788, RNF43, ENSG00000285897, SEPTIN4, PPM1E, ENSG00000278863, WFDC21P, LOC100996660, AC025048.7, AC005901.1, MED13, AC080038.2, MIR633, AC015923.1,
ENSG00000279369, AC005803.1, SNORD104, SNHG25, SNORA50C, ENSG00000281311, SMURF2, ENSG00000291117, AXIN2, PRKCA, ENSG00000264630, AC006947.1, ENSG00000266473, AC007448.5, HELZ, ENSG00000279361, AC005332.6, AMZ2, AC005332.4, ENSG00000290793, MIR635, ENSG00000267653, LINC01497, KCNJ2, KCNJ2-AS1,
SOX9-AS1, ENSG00000266501, AC097641.2, LINC00469, AC125421.2, TTYH2, MGC16275, DNAI2, CD300C, CD300LD, GRIN2C, TRIM80P, AC022211.3, SUMO2, MIR6785, SMIM5, AC087749.2, SAP30BP-AS1, ITGB4, TRIM65, AC087289.2, FBF1, AC087289.4, SRP68, FOXJ1,
RNF157-AS1, RNF157, PRPSAP1, AANAT, UBE2O, CYGB, AC015802.5, MXRA7, AC005837.4, RNU6-97P, LOC105371899, ENSG00000280122, SEPTIN9-DT, AC111182.1, LOC112268198, AC111170.1, ENSG00000279572, IL40, TK1, AFMID, ENSG00000267624, ENSG00000279886, ENSG00000267432, AC100791.2, LINC01978,
AC116025.2, GAA, RPTOR, ENSG00000289764, AC127496.4, BAIAP2, BAIAP2-DT, PVALEF, AC027601.4, ENSG00000289913, AC110285.4, FSCN2, PDE6G, SLC25A10, AC145207.2, AC145207.6, ENSG00000263585, PYCR1, NOTUM, AC145207.7, AC129510.1, AC132872.2, CD7, TEX19, AC132938.2,
ENSG00000279066, ENSG00000279744, RAB40B, ENSG00000289945, TBCD, USP14, THOC1, ENSG00000263884, CETN1, AP001178.3, ENOSF1, ENSG00000265179, AP000894.3, ENSG00000263505, RN7SKP72, LOC105371956, ENSG00000289061, RNU7-25P, GAPLINC, AP002478.2, DLGAP1-AS3, ENSG00000266153, AP001496.1, MIR3976HG, ARHGAP28,
ENSG00000266441, SCML2P1, PTPRM, LOC124904242, ENSG00000266149, TOMM20P3, GACAT2, ENSG00000212572, RAB31, ENSG00000266891, PIGPP4, VAPA, ENSG00000264714, ENSG00000263682, GNAL, AP005137.2, ENSG00000266955, TUBB6, SPIRE1, ENSG00000267656, LDLRAD4-AS1, GREB1L, LOC124900410, GREB1L-AS1, MIB1,
GATA6, GATA6-AS1, RPS4XP18, UBE2CP2, CABLES1, SLC35D4, CABYR, OSBPL1A, AC018697.1, TAF4B, AC007996.1, AC090206.1, AQP4-AS1, PCAT18, DSC1, TTR, DSG2-AS1, CCDC178, NOL4, AC104985.1, DTNA, ENSG00000289867, ENSG00000267583, ENSG00000279074, AC090229.1,
LOC105372069, LOC101927879, LINC01902, ENSG00000225253, LINC00907, ENSG00000267337, MIR4319, SLC14A1, SIGLEC15, AC018931.1, LOC124904294, ENSG00000287673, ENSG00000279366, ENSG00000286583, CTIF, ENSG00000278983, DYM-AS1, MIR4744, DYM, LIPG, MRO, SS18L2P2, ENSG00000265402, ENSG00000264296, C18orf54,
STARD6, DYNAP, RAB27B, CCDC68, LINC01929, ENSG00000267146, FECH, AC100847.1, ATP8B1, ENSG00000267396, AC105105.1, ENSG00000224367, SEC11C, LOC100421385, AC105094.2, AC027514.2, ENSG00000267487, SERPINB5, HMSD, LOC101927404, CCDC102B, CD226, SOCS6, ENSG00000265698, ENSG00000288828,
AC091646.1, GTSCR1, NETO1, ENSG00000263958, ENSG00000289131, TIMM21, FBXO15, AC009704.3, AC015819.2, TSHZ1, ZNF236, ZNF236-DT, ENSG00000266844, MBP, LINC01029, AC044873.1, AC091027.1, NFATC1, ENSG00000279397, SLC66A2, PLPP2, MIER2, C2CD4C, SHC2, BSG,
ENSG00000267751, HCN2, ENSG00000267036, FSTL3, PALM, ENSG00000267530, LOC101928450, PLPPR3, MED16, RNU6-9, KISS1R, CNN2, ENSG00000279753, ABCA7, ENSG00000290166, ENSG00000267778, APC2, MEX3D, MBD3, RNU6-1223P, ONECUT3, LOC100288123, ENSG00000267125, DOT1L, LINGO3,
SPPL2B, LSM7, AC092068.3, RPL35P10, CELF5, NFIC, SMIM24, SMIM44, GIPC3, TBXA2R, CACTIN-AS1, ZFR2, ATCAY, NMRK2, MAP2K2, STAP2, AC104521.1, CHAF1A, PLIN4, PLIN5, MIR7-3HG, PLIN3, PTPRS, ENSG00000233270, NRTN,
FUT3, FUT5, CAPS, AC104532.2, RANBP3, RANBP3-DT, RFX2, ENSG00000284490, ENSG00000280394, PSPN, DENND1C, RPL7P50, TNFSF14, AC008760.2, INSR, PEX11G, ENSG00000267952, RETN, FCER2, CD209, EVI5L, ENSG00000269153, CTXN1, ENSG00000269139, TIMM44,
AC010336.8, CERS4, AC022146.2, CD320, HNRNPM, ENSG00000279827, ADAMTS10, NFILZ, OR7G1, ZNF559, ZNF559-ZNF177, AC008759.3, ENSG00000266950, LOC124900430, RPL10P15, SHFL, AC020931.1, P2RY11, S1PR5, ATG4D, KRI1, CDKN2D, AP1M2, SPC24, EPOR,
MIR7974, ECSIT, ACP5, ZNF627, ZNF833P, AC008543.3, ZNF491, AC008543.5, ZNF439, ZNF763, ZNF844, LOC100289333, ENSG00000248406, MAN2B1, WDR83, AC018761.2, PRDX2, THSD8, CALR, MIR6515, DAND5, ENSG00000267417, LYL1, ZSWIM4, ENSG00000267147,
TECR, MIR639, ADGRE2, HACL2, AKAP8L, MIR1470, PGLYRP2, CYP4F22, ENSG00000269516, ENSG00000225067, CYP4F8, AC093072.1, CYP4F3, AC004597.1, ENSG00000267594, CLEC4OP, ENSG00000288618, ENSG00000291059, CYP4F11, OR1AB1P, ENSG00000279198, ENSG00000269243, HSH2D, EPS15L1, ENSG00000289330,
AC008764.5, AC008764.7, ENSG00000279748, NWD1, CPAMD8, AC020908.1, USHBP1, AC010463.2, PLVAP, AC010319.5, PGLS, PGLS-DT, ENSG00000279300, UNC13A, SLC5A5, ENSG00000279617, CCDC124, RNA5SP468, ENSG00000273654, RPS18P13, RAB3A, AC005759.1, IQCN, MIR3188, MIR3189,
SSBP4, AC010335.1, CRLF1, TMEM59L, KLHL26, MIR640, ENSG00000259242, LPAR2, ZNF14, ZNF486, ZNF714, LINC00664, ZNF728, AC074135.1, ENSG00000268100, ZNF675, BNIP3P39, AC005580.1, AC005394.1, LOC124904682, AC007786.4, ZNF536, AC005597.1, LINC02841, ANKRD27,
RGS9BP, ENSG00000267611, RHPN2, ENSG00000277013, ENSG00000289539, LSM14A, PDCD2L, AC020910.2, LINC02965, FXYD3, LGI4, AC002128.2, ENSG00000289845, CD22, FFAR3, ENSG00000288731, ENSG00000289246, FFAR2, LINC01766, PRODH2, KIRREL2, SYNE4, CLIP3, ENSG00000280023, ZFP82,
ENSG00000267142, ZNF566, ZNF566-AS1, ZNF382, ZNF793, ZNF793-AS1, ZNF781, ZNF607, ENSG00000267552, AC008395.1, C19orf33, KCNK6, TSLIG3C, RYR1, LGALS4, ENSG00000268510, LRFN1, SELENOV, EID2, LGALS17A, ENSG00000275395, VN1R96P, MAP3K10, PRX, LTBP4,
NUMBL, AC243960.3, ENSG00000289298, CEACAM21, AC243967.3, DMRTC2, LYPD4, CD79A, ERFL, GRIK5, RNU4-60P, CEACAM1, ZNF576, IRGQ, SRRM5, ZNF428, ENSG00000224366, AC092306.1, BCAM, APOC2, KLC3, FOSB, PPM1N, FOXA3, MYPOP,
LOC105372424, ENSG00000277748, HIF3A, ENSG00000291298, PNMA8C, AC011484.1, DACT3, DACT3-AS1, STRN4, FKRP, RN7SL322P, CABP5, PLA2G4C-AS1, SULT2B1, AC008403.3, AC022154.1, CA11, IZUMO1, HSD17B14, TULP2, AC026803.1, FTL, LHB, SAXO3, KCNA7,
TRPM4, CD37, AC011450.1, ENSG00000268157, KASH5, LOC101928295, PTH2, SLC17A7, SNORD35B, CPT1C, AC011495.3, MIR6799, MIR6800, MIR4751, SIGLEC16, ZNF473CR, ZNF473-AS1, ENSG00000269540, NAPSA, ENSG00000142539, GARIN5A, EMC10, ENSG00000268518, ASPDH, SYT3,
AC011473.2, KLK13, LOC100133225, MIR8074, SIGLECL1, ENSG00000269021, ENSG00000267905, NKG7, ENSG00000269181, SIGLEC6, ENSG00000268267, SIGLEC5, MIR99B, FPR2, FPR3, ZNF649, ZNF614, ENSG00000243680, AC011468.3, ZNF534, ENSG00000269118, ENSG00000290987, ZNF761, TPM3P9, ENSG00000270347,
MIR498, HMGN1P32, MIR371A, MIR372, MIR373, LOC124904767, MIR371B, PRKCG, CDC42EP5, ENSG00000186152, LILRP2, NLRP2, NLRP7, DNAAF3-AS1, KMT5C, AC020922.4, TMEM238, CCDC106, RFPL4AP1, LINC01864, ZSCAN5C, AC006116.5, ENSG00000266907, AC006116.9, ZNF542P,
ZNF471, PEG3, RPL7AP69, AC005261.3, ZNF749, ZNF418, ENSG00000288830, ZNF8-ERVK3-1, ZNF8-DT, ZNF8, A1BG-AS1, A1BG, RNF225, TRIM28, AC105450.1, AC018685.3, ENSG00000288786, ENSG00000291325, AC010729.2, MIR7158, AC017076.1, GRASLND, ENSG00000230515, LOC101929510, ENSG00000290050,
AC007463.1, ENSG00000235665, ENSG00000225642, ENSG00000230886, AC093904.1, CYS1, AC092687.2, AC099344.2, LOC100506405, TRIB2, AC009486.1, AC009486.2, AC068286.1, GACAT3, ENSG00000279663, RAD51AP2, RPS16P2, SDC1, RHOB, ENSG00000290108, APOB, AC018742.1, LOC107985792, ENSG00000224361, AC009242.1,
AC009228.1, NCOA1, ENSG00000229593, DNMT3A, ENSG00000289567, DTNB, ENSG00000214465, OTOF, AC013472.2, KHK, ABHD1, PREB, KRTCAP3, LINC01460, ENSG00000277035, AC104695.4, AC104695.3, RNA5SP89, AC097724.1, SPDYA, TRMT61B, LBH, GALNT14, CAPN14, XDH,
AL121652.1, MEMO1, NLRC4, AL133243.2, AL133243.3, MYADML, ARL14EPP1, QPCT, ENSG00000290100, ENSG00000235848, CYP1B1, AC009229.2, RNU6-951P, ATL2, TTC39DP, ENSG00000227028, LINC01914, AC013480.1, EML4, EML4-AS1, KCNG3, ENSG00000232202, AC010883.1, ENSG00000228481, EPAS1,
ELOBP3, CIMIP6, ENSG00000227799, ENSG00000202344, ENSG00000272180, PPIAP63, AC007100.1, PAPOLG, REL, REL-DT, ENSG00000237522, SANBR, ENSG00000271889, LOC100422418, ENSG00000213486, CCT4, COMMD1, AC093159.1, EHBP1, DBIL5P2, ENSG00000251775, AC012368.1, LGALSL, ENSG00000223935, LINC02579,
SERTAD2, RN7SL211P, LINC02576, VTRNA2-2P, AC007389.5, LINC03050, PLEK, ENSG00000203395, LINC01888, LINC01890, GFPT1, NFU1, LINC01816, TIA1, TGFA, ENSG00000235035, CD207, VAX2, ATP6V1B1-AS1, LOC105374796, RNU6-105P, DYSF, SMYD5, NAT8, DUSP11,
ENSG00000271536, AC073263.2, RNU6-542P, SLC4A5, ENSG00000234521, TLX2, SEMA4F, LOC102724497, HK2-DT, LINC01293, MIR5000, TACR1-AS1, EVA1A, LOC124906195, AC005034.2, RN7SKP164, AC016716.2, ENSG00000229560, RNU6-685P, AC098817.1, RPL37P10, DNAH6, AC022210.2, LINC01964, TCF7L1-IT1,
ENSG00000270532, CAPG, SH2D6, TMEM150A, ENSG00000229498, RNF103, RMND5A, CYTOR, ENSG00000284879, IGKC, IGKV5-2, AC103563.2, ENSG00000288960, ENSG00000287362, ZNF892, ENSG00000289370, PROM2, FAHD2A, ANKRD36C, ASTL, DUSP2, ITPRIPL1, NCAPH, FER1L5, CNNM4,
CNNM3, ENSG00000289135, FAM178B, ATP5F1BP1, YWHAQP5, MGAT4A, LINC02611, CRACDL, ENSG00000231822, LYG2, AC018690.1, AFF3, LINC01849, ENSG00000226034, LOC107985789, RFX8, LINC01870, IL1R2, IL33R, LINC01102, LOC124900520, ENSG00000234177, MRPS9, MRPS9-AS2, ROSSALIND,
AC108058.1, FHL2, AC018802.2, AC096669.1, SULT1C2, AC011753.2, NPHP1, ACOXL, ACOXL-AS1, BCL2L11, MIR4435-2HG, RN7SL297P, AC012442.1, CKAP2L, IL36A, ENSG00000234174, DPP10, DPP10-AS1, ENSG00000236255, LOC102723413, STEAP3, SCTR-AS1, TMEM177, RPL17P15, INHBB,
TFCP2L1, ENSG00000270798, TSN, ENSG00000286481, ELOAP1, ENSG00000235128, RNU7-182P, BIN1, AC110926.2, CYP27C1, MAP3K2-DT, AC068282.2, GPR17, WDR33, AMMECR1L, RPL21P34, HS6ST1, AC012451.1, ENSG00000291116, ENSG00000224352, PTPN18, GPR148, AMER3, LOC124907890, ENSG00000223631,
ENSG00000217950, LINC03124, ENSG00000274353, MGAT5, RNA5SP104, ENSG00000234060, VDAC2P4, MAP3K19, G3BP1P1, LCT-AS1, CXCR4, ENSG00000289974, AC092620.1, ENSG00000287147, AC078851.1, ARHGAP15, ZEB2, ENSG00000273537, ENSG00000277444, ENSG00000198526, LOC100420430, AC009480.1, EPC2, ENSG00000231079, AC105402.4,
LYPD6, RND3, ARL5A, CACNB4, ENSG00000283228, AC074099.1, AC096589.1, PKP4, CCDC148, ENSG00000289488, DAPL1, TANC1, MIR6888, BAZ2B-AS1, LY75, LY75-CD302, LINC01806, ENSG00000280105, SLC4A10, AC062022.2, DPP4, ENSG00000230918, GRB14, COBLL1, AC019197.1,
SCN3A, GALNT3, AC009495.3, SCN1A, SCN9A, XIRP2, RN7SL813P, CERS6, CERS6-AS1, BBS5, ENSG00000251569, LOC124900531, UBR3, AC007405.4, GORASP2, ENSG00000228507, ENSG00000234061, ENSG00000288958, ENSG00000289413, ENSG00000232555, ENSG00000278924, ENSG00000232788, ENSG00000230104, RAPGEF4, CDCA7,
LOC100289479, LINC01305, SP9, ENSG00000280414, CHRNA1, ATP5MC3, LNPK, HAGLR, HOXD1, MIR7704, AC074286.1, ENSG00000225808, OSBPL6, AC010680.4, TTN, ENSG00000287149, CCDC141, SESTD1, RPL27AP3, ENSG00000234663, ITGA4, ENSG00000272800, FAM171B, LOC729141, ASNSD1,
ASDURF, ENSG00000286165, AKAP19, INPP1, ENSG00000290089, AC006460.2, NABP1, ENSG00000288900, TMEFF2, ENSG00000226242, ENSG00000232658, LOC100419812, STK17B, HECW2-AS1, HECW2, PGAP1, ANKRD44-AS1, ENSG00000230482, AC020550.2, ENSG00000225421, SATB2-AS1, FTCDNL1, ENSG00000244301, ENSG00000284084, ENSG00000290905,
ENSG00000237166, CFLAR-AS1, MTND5P25, SCYL2P1, TMEM237, AC007279.2, MPP4, BMPR2, AC064836.3, ENSG00000240761, ENSG00000270664, CD28, RNU6-474P, ICOS, LOC100419685, PARD3B, CMKLR2, AC010731.2, ENSG00000231653, AC008269.1, IDH1, IDH1-AS1, PTH2R, AC007038.2, ACADL,
ERBB4, IKZF2, AC079610.1, VWC2L, AC072062.1, ABCA12, LINC01614, AC122136.1, LOC107985984, LINC01280, IGFBP2, ENSG00000223874, TNS1, CXCR1, RN7SKP38, AC009974.2, WNT10A, CDK5R2, ENSG00000236445, FEV, CFAP65, MIR4268, ENSG00000225911, AC011233.2, EPHA4,
ENSG00000233868, CT75, ENSG00000278083, ENSG00000224826, NYAP2, ENSG00000289265, ENSG00000230621, AC062015.1, TM4SF20, SCYGR1, AGFG1, MIR5703, CCL20, DAW1, ENSG00000183514, ENSG00000231534, SLC16A14, SP140, ENSG00000289157, GCSIR, ENSG00000230385, GPR55, AC012507.3, HTR2B, AC017104.1,
AC017104.3, ENSG00000260622, AC073476.3, ENSG00000204121, AC068134.2, EFHD1, AC013726.1, UGT1A12P, AC114812.2, RPL17P11, AC097713.3, AC097713.1, LINC01891, LOC101927896, SH3BP4, AGAP1-IT1, ACKR3, MIR6811, RAMP1, AC012485.2, MIR4441, AC079612.2, MIR4786, OTOS, AC093585.1,
ANO7, AC005104.1, ENSG00000235151, PDCD1, DEFB127, DEFB128, DEFB132, C20orf96, TMEM74B, NSFL1C, SIRPB2, SIRPB1, ENSG00000260861, SIRPG, LOC100289473, PDYN-AS1, ENSG00000241690, C20orf141, TMEM239, RN7SL555P, DDRGK1, SLC4A11, AL109976.1, SPEF1, MIR103A2,
RNF24, RPL21P2, AL356414.1, ADRA1D, RPL7AP12, PRNT, RASSF2, ENSG00000252096, AL121757.3, AL118505.1, TMX4, ENSG00000229766, ENSG00000182621, AL354824.1, AL023913.1, JAG1, ENSG00000271397, AL161938.1, BTBD3, LOC102606466, AL133331.1, SPTLC3, KIF16B, OTOR, AL121892.1,
PCSK2, AL359511.3, DSTN, RRBP1, OVOL2, AL160411.1, ENSG00000232136, ENSG00000232675, RIN2, AL121761.1, LINC00237, AL121759.1, ENSG00000278041, ENSG00000289431, ENSG00000225170, LOC284788, CD93, LINC00656, CST13P, ENSG00000290390, AL110503.1, ENSG00000232200, AL049594.1, CST7, AL035252.5,
ENSG00000274414, DEFB122, DEFB123, DUSP15, ENSG00000226239, ENSG00000224452, ENSG00000286311, C20orf203, SUN5, RPL12P3, BPIFB5P, E2F1, ENSG00000228958, MIR4755, ASIP, ENSG00000231034, TP53INP2, NCOA6, PROCR, ENSG00000279253, ENSG00000261582, ENSG00000204183, ENSG00000230155, RBM39, RNU4-40P,
TGIF2-RAB5IF, SLA2, NDRG3, TLDC2, SAMHD1, AL034422.1, AL391095.3, SNORA60, ARHGAP40, SLC32A1, ACTR5, MAFB, RNA5SP484, ZHX3, LPIN3, LOC100419859, AL049812.2, SRSF6, ENSG00000288000, SGK2, IFT52, Z98752.4, MYBL2, RN7SL443P, JPH2,
HNF4A, R3HDML-AS1, ENSG00000168746, ADA, ENSG00000132832, CCN5, SLPI, RBPJL, AL021578.1, WFDC10A, ENSG00000168630, ZSWIM1, CTSA, NEURL2, SLC12A5, SLC12A5-AS1, CDH22, ENSG00000215452, SLC13A3, SLC2A10, RPL13P14, EYA2, LOC100131496, ENSG00000224565, RNU6-563P,
AL354813.1, SULF2, AL357558.3, AL121888.2, AL035106.1, B4GALT5, RNU6-919P, RNF114, AL133230.1, RIPOR3, BCAS4, AL031674.1, ENSG00000231703, AL109930.1, ZNF217, ENSG00000287886, CYP24A1, TFAP2C, RBM38, ENSG00000218018, ENSG00000124097, CTCFL, ZBP1, AL354984.1, CIMIP1,
AL132655.2, MIR296, ZNF831, AL035250.1, AL389889.2, PHACTR3, CDH26, ENSG00000176659, AL132822.1, MIR548AG2, ENSG00000276627, ENSG00000289577, CDH4-AS2, MIR3195, LOC105372705, LAMA5, GATA5, ENSG00000277496, SLCO4A1-AS1, MRGBP, OGFR-AS1, BHLHE23, ENSG00000272259, AL096828.6, FLJ16779,
EEF1A2, TNFRSF6B, AL121845.4, LIME1, SLC2A4RG, ENSG00000229299, ABHD16B, SOX18, MIR6813, LKAAEAR1, AL121581.2, ENSG00000279579, LOC101930100, ANKRD20A18P, LIPI, RBM11, HSPA13, SAMSN1-AS1, LOC105372738, RBMX2P1, AF127577.2, ENSG00000280082, MIRLET7C, MIR99A, AF130359.1,
ENSG00000279156, AL157359.2, ENSG00000230198, NCAM2, LOC105372747, AP000477.2, AP000233.2, MIR155, LINC00515, JAM2, RNU6-123P, AP001439.1, CYYR1-AS1, AP001599.1, AJ006995.1, HEMK2, MAP3K7CL, ENSG00000174680, CLDN8, KRTAP13-2, ENSG00000236612, KRTAP22-2, KRTAP20-4, ENSG00000233036, TIAM1,
TIAM1-AS1, FBXW11P1, AP000255.1, ENSG00000234107, MIS18A, MIS18A-AS1, ENSG00000252045, LINC01690, OLIG1, AP000282.1, IFNAR2-IL10RB, ENSG00000289939, IFNGR2, DONSON, SLC5A3, MRPS6, ENSG00000272657, AF015720.1, ENSG00000230212, CBR3, ENSG00000233818, ENSG00000223741, CLDN14, AP000697.1, RNU6-696P,
TTC3, PIGP, AP001407.1, LINC00114, RPSAP64, SNORA62, ENSG00000205622, LINC01700, ENSG00000235888, ENSG00000237609, ENSG00000232608, GET1, GET1-SH3BGR, JCADP1, PCP4, FAM3B, MX1, ENSG00000184012, AP006748.1, PCSEAT, AP001619.1, ENSG00000289322, UMODL1, UMODL1-AS1, RNA5SP492,
LINC01671, PDE9A, AP001628.2, ERVH48-1, ENSG00000237864, LINC01679, AP001046.1, MIR6070, HSF2BP, RRP1B, RRP1, ENSG00000289546, PWP2, GATD3, AP001063.1, TRPM2, ENSG00000228709, TSPEAR-AS1, KRTAP12-3, KRTAP12-2, ENSG00000236382, SUMO3, AL844908.2, PICSAR, SSR4P1,
LINC00334, LINC00316, COL18A1, MIR6815, LINC01694, AL133493.2, AL133493.1, AJ011931.2, COL6A1, AP001476.2, AP001469.3, S100B, ENSG00000234121, GAB4, TMEM121B, LINC01664, CECR3, BID, TUBA8, TMEM191B, DGCR5, ESS2, ENSG00000286367, CLTCL1, ENSG00000287146,
UFD1-AS1, C22orf39, ENSG00000281548, RPL8P5, MIR4761, DGCR6L, AC007663.3, ENSG00000215493, KLHL22, AC007731.3, CCDC74BP1, SLC9A3P2, ENSG00000285314, RN7SL280P, ENSG00000227710, ENSG00000254308, IGLV11-55, VPREB1, IGLV9-49, ENSG00000253889, ZNF280A, AC244250.1, ENSG00000274381, IGLV3-7, FBXW4P1,
RN7SL263P, RPS10P30, ENSG00000227755, LOC124900476, IGLL1, AP000345.2, RGL4, MMP11, DERL3, SGSM1, LHFPL7, KIAA1671-AS1, LOC105372969, ENSG00000285690, IGLL3P, CRYBB2P1, AL008721.2, GRK3, GRK3-AS1, SRRD, MIR548J, ENSG00000277941, ENSG00000230051, MIR3199-2, TTC28,
Z93930.3, ZNRF3, EMID1, RHBDD3, EWSR1, GAS2L1, ZMAT5, UQCR10, AC004882.3, MTMR3, RPL36P17, OSM, ENSG00000279699, SEC14L4, TCN2, DUSP18, OSBP2, MORC2-AS1, AC005005.3, SELENOM, INPP5J, PLA2G3, ENSG00000214125, RNU6-1128P, PIK3IP1,
ENSG00000228839, DRG1, AL096701.3, ENSG00000227813, YWHAH, ENSG00000230866, AP1B1P1, RTCB, LARGE1, LINC01399, HMGXB4, MIR3909, MIR6069, HMOX1, MB, APOL6, Z95114.4, APOL3, ENSG00000288778, APOL2, MIR6819, Z82215.1, CIMIP4, TST, C1QTNF6,
CDC42EP1, LGALS2, H1-0, AL031587.3, BAIAP2L2, TMEM184B-AS1, TMEM184B, TPTEP2-CSNK1E, ENSG00000291015, DMC1, CBY1, FAM227A, NPTXR, APOBEC3C, ENSG00000284554, ENSG00000225720, LOC101927202, APOBEC3H, SYNGR1, MGAT3, GRAP2, RPL7P52, ENSG00000229999, ENSG00000272834, ENSG00000289292,
JTBP1, EP300-AS1, ENSG00000235513, TEF, TOB2, ENSG00000289841, SREBF2, CENPM, SEPTIN3, WBP2NL, SMDT1, NDUFA6, CYP2D6, ENSG00000227370, LOC101927344, SERHL, ARFGAP3, BIK, TSPO, Z82214.1, PNPLA3, ENSG00000224856, PARVG, ENSG00000279642, PRR5-ARHGAP8,
PHF21B, KIAA0930, AL121672.3, ENSG00000182257, ENSG00000241990, FP325332.1, CELSR1, ENSG00000288754, GRAMD4, CERK, MIR3667, LOC105377205, IL17REL, MLC1, AL022328.3, PLXNB2, KLHDC7B, AC000050.1, CHL1-AS1, CNTN4, ENSG00000288831, IL5RA, LRRN1, ENSG00000287720, AC023483.1,
ENSG00000275981, LOC105376944, GRM7-AS3, SSUH2, SRGAP3, SRGAP3-AS4, BRPF1, CAMK1, IL17RC, ENSG00000288550, PRRT3, IRAK2, LINC00852, GHRLOS, ENSG00000287964, HRH1, RPL13AP27, SYN2, PPARG, MKRN2OS, RAF1, ENSG00000290072, FBLN2, ENSG00000228242, ENSG00000290044,
COL6A4P1, CAPN7, SH3BP5-AS1, SH3BP5, AC090948.2, LINC00690, ENSG00000224039, ENSG00000226441, RNU7-10P, BALR6, SATB1, ENSG00000228956, ENSG00000287069, C11orf98P3, NPM1P23, ENSG00000289130, ENSG00000275227, MIR4442, ENSG00000213871, OXSM, ENSG00000271943, ENSG00000235493, RBMS3-AS2, LINC01985, KLHL25P1,
H3P11, CCR4, ENSG00000223899, AC112211.1, LINC01811, ENSG00000230067, AC011816.2, APRG1, ITGA9, CTDSPL, ITGA9-AS1, MYD88, SLC22A14, ACVR2B-AS1, ENSG00000287958, SNORA6, ENSG00000289279, MYRIP, RPL14, MRPS31P1, VIPR1, ENSG00000289558, AC099329.1, SNRK, ANO10,
ZNF445, ZNF852, ZNF660, EXOSC7, CLEC3B, ENSG00000252410, CDCP1, LARS2, CXCR6, ENSG00000226933, CCR2, CCR5, ENSG00000288718, LRRC2, ALS2CL, ENSG00000206549, ENSG00000226074, ENSG00000284672, SNORD13P3, ENSG00000280173, SCAP, MAP4, RPS27P30, ENSG00000231884, RNU7-128P,
CAMP, ZNF589, COL7A1, MIR425, IMPDH2, AC137630.3, C3orf62, DAG1, AMIGO3, UBA7, MON1A, RBM5-AS1, SEMA3F, ENSG00000207922, SLC38A3, U73169.1, IFRD2, LOC101928965, RNA5SP131, C3orf18, ENSG00000273356, TEX264, LOC124906237, IQCF4P, ENSG00000285749,
IQCF3, IQCF5, ABHD14A-ACY1, ABHD14A, TLR9, ENSG00000173366, TWF2-DT, SEMA3G, NT5DC2, RNU6-856P, SNORD19, ENSG00000252787, ENSG00000280904, ITIH3, MIR8064, STIMATE, STIMATE-MUSTN1, SFMBT1, ENSG00000280417, CACNA1D, CABYRP1, WNT5A, ERC2, ENSG00000283511, DNASE1L3,
AC135507.1, AC116036.2, ACOX2, FAM107A, FAM3D, CFAP20DC-AS1, AC138057.1, AC093418.1, LOC124906379, FHIT, RNU2-10P, PTPRG-AS1, CADPS, RNU6-739P, FRMD4B, MITF, RN7SL418P, MIR1284, EIF4E3, UBE2Q2P9, CCDC137P1, LINC00877, LINC00870, AC134508.2, LOC124909396,
GXYLT2, CNTN3, ENSG00000241622, RNU2-28P, CADM2, AC109129.1, ARL13B, STX19, RCC2P5, RIOX2, RPL19P7, ENSG00000241305, TMEM45A, RNU6-865P, ENSG00000175841, RDUR, ALCAM, FCF1P3, MTND3P6, MTCO3P35, MTATP6P22, MYH15, TRAT1, CD96, PLCXD2,
ABHD10, C3orf52, GCSAM, TBILA, SLC9C1, LOC105374041, BTLA, LINC02044, SIDT1, ENSG00000239453, GRAMD1C, QTRT2, CCDC191, DRD3, AC093010.2, ZBTB20-AS4, AC026341.3, AC092468.1, LINC00901, ENSG00000274732, LINC03051, IGSF11, B4GALT4, CD80, ADPRH,
ENSG00000272967, AC126182.3, NDUFB4, HGD, STXBP5L, AC072026.2, RNU4-62P, RN7SL172P, SLC15A2, ILDR1, FAM162A, MIX23, PARP15, PARP14, SLC49A4, SEMA5B, ADCY5, MYLK, KALRN, HEG1, MIR5092, SLC12A8, ENSG00000229048, RNU6-232P, FAM86JP,
LINC02614, AC092903.2, LOC124909425, LOC105374088, KLF15, RNA5SP138, RCC2P4, AC112482.2, ENSG00000289641, ENSG00000290035, LINC02016, ENSG00000288769, LINC01471, MIR6825, MIR7976, MCM2, PODXL2, ENSG00000285600, MGLL, AC117480.1, RNU2-37P, RUVBL1-AS1, GATA2, ENSG00000244300, LOC124900558,
ENSG00000243022, ENSG00000290241, CFAP92, RAB43, CNBP, LOC105374101, HMCES, AC137695.3, CARMIL2P1, ENSG00000248459, AC130888.1, COL6A5, ENSG00000250129, NUDT16L2P, NUDT16-DT, MIR5704, ACP3, ENSG00000214301, CDV3, SRPRB, AC080128.2, RAB6B, C3orf36, SLCO2A1, AMOTL2,
PPP2R3A, PCCB, AC096992.2, ENSG00000214283, LINC01210, NME9, CEP70, FAIM, PIK3CB, LINC01391, CLSTN2, CLSTN2-AS1, SPSB4, ENSG00000288585, TPT1P3, XRN1, PLS1, AC072028.1, PAQR9, PAQR9-AS1, RNA5SP144, ENSG00000244358, PLOD2, ZIC4, ENSG00000240804,
GYG1, ENSG00000240216, TM4SF1, TM4SF1-AS1, EEF1A1P45, ENSG00000182000, TMEM183BP, LOC101928105, ENSG00000244265, GPR171, SETP11, GPR87, P2RY12, ENSG00000289885, AC117394.2, LOC124900552, GPR149, MME, ENSG00000240666, ENSG00000242925, RPL6P7, MISO1, KCNAB1, ENSG00000227709, LINC02029,
ENSG00000289409, SHOX2, RARRES1, LOC100287290, IL12A, RPL35AP10, ENSG00000260572, B3GALNT1, PSMC1P7, SPTSSB, AC112770.1, BCHE, RN7SKP298, ENSG00000206120, ACTRT3, AC078802.1, LRRC34, LRRIQ4, PRKCI, RNU1-70P, LOC102724479, PLD1, ENSG00000287899, ENSG00000224611, TNFSF10,
NLGN1, NLGN1-AS1, RN7SKP40, NAALADL2, MIR7977, TBL1XR1, LINC02015, LINC01014, ENSG00000275163, KCNMB2, ZNF639, AC007620.3, GNB4, RPL29P34, MTHFD2P7, LOC124906348, USP13, PEX5L, AC125613.1, ENSG00000276690, SOX2, ENSG00000289435, AC084211.1, MCCC1, B3GNT5,
SNHG33, YEATS2, MAP6D1, ABCC5-AS1, ABCC5, VWA5B2, CAMK2N2, LINC01840, ENSG00000288576, C3orf70, TMEM41A, TMEM41A-DT, MIR548AQ, ETV5, ENSG00000283390, SNORD2, AC112907.1, ADIPOQ, ST6GAL1, MASP1, BCL6-AS1, BCL6, ENSG00000289331, ENSG00000290021, AC068295.1

Transcription factor: GABPA (GA binding protein transcription factor subunit alpha)
